SPRYD7 (Homo sapiens): relations recorded in curated interaction databases

SPRYD7 interacts with AGXT (IntAct/BioGRID) [PMID 32296183]; APEX1 (BioGRID) [PMID 28986522]; AQP1 (IntAct/BioGRID) [PMID 32296183]; ATP6V0A2 (IntAct/BioGRID) [PMID 28514442, 33961781]; AXL (BioGRID) [PMID 33961781]; CAMK2B (IntAct/BioGRID) [PMID 25416956]; CASP6 (IntAct) [PMID 32814053]; CCK (IntAct) [PMID 32814053]; COA7 (BioGRID) [PMID 33961781]; CUL3 (BioGRID) [PMID 35563538]; DENND6A (BioGRID) [PMID 33961781]; FGFR3 (IntAct) [PMID 32814053]; FLNC (BioGRID) [PMID 33961781]; GRIN2C (IntAct) [PMID 32814053]; GSN (IntAct) [PMID 32814053]; HARS2 (BioGRID) [PMID 33961781]; HAUS7 (IntAct/BioGRID) [PMID 26186194, 28514442, 33961781]; HEMK1 (IntAct/BioGRID) [PMID 32296183]; HIP1 (IntAct) [PMID 32814053]; HKDC1 (BioGRID) [PMID 33961781]; LRRC73 (BioGRID) [PMID 33961781]; MAGEA8 (BioGRID) [PMID 33961781]; MYADM (BioGRID) [PMID 33961781]; NHERF4 (IntAct/BioGRID) [PMID 25416956]; NPRL3 (BioGRID) [PMID 33961781].
SPRYD7 interacts with NTAQ1 (IntAct/BioGRID) [PMID 32296183]; NYX (IntAct/BioGRID) [PMID 26186194, 28514442]; OTX1 (IntAct/BioGRID) [PMID 32296183]; POGZ (IntAct/BioGRID) [PMID 32296183]; PPP2R5D (BioGRID) [PMID 33961781]; PRPF40A (IntAct) [PMID 32814053]; RAN (IntAct) [PMID 32814053]; RHBDF2 (BioGRID) [PMID 33961781]; SBF1 (BioGRID) [PMID 33961781]; SENP5 (BioGRID) [PMID 33961781]; SETX (BioGRID) [PMID 33961781]; SFXN3 (BioGRID) [PMID 33961781]; SLC25A12 (BioGRID) [PMID 33961781]; SLC25A4 (BioGRID) [PMID 33961781]; SLC37A3 (IntAct/BioGRID) [PMID 28514442, 33961781]; SPAG6 (BioGRID) [PMID 33961781]; SPATA20 (BioGRID) [PMID 33961781]; TLX3 (IntAct/BioGRID) [PMID 32296183]; TRIM55 (BioGRID) [PMID 31391242]; TRIM63 (BioGRID) [PMID 31391242]; TRIP13 (IntAct/BioGRID) [PMID 25416956]; UBASH3A (IntAct) [PMID 35914814]; UBC (BioGRID) [PMID 16196087]; VAC14 (IntAct/BioGRID) [PMID 25416956, 29892012, 32296183]; VWA5B2 (BioGRID) [PMID 33961781].
SPRYD7 interacts with YPEL3 (BioGRID) [PMID 32296183].